kinetochore organization (GO:0051383)
Caenorhabditis elegans, WormEnrichr library GO Biological Process AutoRIF

Set type: genes linked to the term through PubMed papers that mention both

Genes (14):
hcp-1, klp-19, mel-28, zyg-9, san-1, ran-1, dnc-2, mei-1, ekl-1, air-2, him-10, drh-3, ego-1, bir-1
